Transcription factor: SOX6 (SRY-box transcription factor 6)
Species: Homo sapiens
Database: ChEA3 tissue library, urinary
Content: genes co-expressed with the factor in samples of this tissue

Co-expressed genes (300):
CREBRF, FNIP2, RUFY3, SLC16A7, KRT8P41, CBX3P3, CTD-2290C23.1, RP11-290L7.5, MAF, BASP1P1, TRPM3, HIGD1C, RP11-161H23.8, MIA2, RP11-435P24.2, ARMC10, SLC24A5, AC005752.10, RP11-8L18.2, USP9YP10, RP11-667M19.1, PURA, RP11-359M6.2, AC012454.4, TEX56P,
MTND5P22, RP11-575G13.3, CAPN12, LAMTOR3P2, MTND2P9, CMB9-22P13.1, FGF9, RP11-820K3.2, MRPL49P1, CPEB3, KCTD9P3, MOG, PGM5P4, RETREG1, POU3F4, VAMP2, RP4-814D15.2, NPAP1P4, RP1-292B18.1, RP11-98H4.1, APOOP1, RP11-10A14.8, OR13I1P, AC084290.2, RP1-95L4.3,
RP11-157B13.1, RP11-157B13.14, CPEB4, RP11-694O4.1, PRSS37, VDAC1P4, ESRRG, RP11-24B13.2, RPS19P3, AC016753.1, KLRC1, RP11-737F10.1, OR10R3P, PPP2R3A, TFAP2B, DYNLL1P2, NTAN1P2, EXPH5, RP11-665E10.1, RP11-585K6.2, UGT8, A1CF, NME7, RP11-365F18.3, ANK3,
ACADL, ALKAL2, TARM1, ZSCAN4, TRPM6, RP13-210D15.8, MTND6P18, IFIT5, NEXMIF, SAMD5, XIAP, RPL23AP12, HIPK2, KCNH5, RP11-617J18.1, ATP5MGL, ACVR1B, WSB1, AC091493.1, FABP5P4, AC008914.1, RPL12P44, FGFR1OP2, AK3, SPATA1,
RBPJP2, RORA, BLNK, SLC4A4, SGK3, FGD4, AC073065.3, PDP2, ETFBKMT, ELOCP32, MTFMT, TNRC6A, KB-1980E6.2, LIN52, ZBTB20, RNF183, TSHZ1, OR9Q1, TENT4B, GRM1, RP11-318G8.1, RP11-192H23.4, PPM1K, KCNG4, AC008850.3,
CUX1, ITPR1, GABRA2, SOSTDC1, KCNJ5, FOLH1, NUPR1, APOOL, RP11-346I3.2, KRT26, KMO, AHCYL1, MXI1, CDKN1C, LRRTM2, RPS7P8, PHYHIPL, PTPRD, RP11-106D4.3, SAMD7, THRA, CASR, FRMD3, RBMY2YP, RP11-68I18.2,
CTD-2206G10.2, LRRC57, CATSPER2P1, SLC2A11, IFT88, EML5, ARHGAP24, SRRM4, MAGI2, WDFY2, LRRK2, AQP4, ACOT12, H3-5, B3GNT6, CDC37L1, GPHN, CELF1, PLA2G12A, TAF9BP1, PRDM16, KLF9, IDH2, HRH4, ATP2B3,
SNX29, SSX3, PKP4, FFAR4, ANKS4B, RP1-190J20.2, PES1P2, TRPM7, WDR93, KCNK10, ADHFE1, FAM81A, RP11-169K19.1, NNT, DMAC1P1, IRX2, RP11-15E18.3, SPATA31A7, CALCR, KCNJ16, SSX2B, FAM120A, ZIK1P1, C1orf210, RP11-401L13.4,
PTER, CACNA1E, KLHL32, COL4A4, CTC-281F24.3, SEPTIN4, PANK1, BNC2, IRAK1BP1, NTRK1, SIK2, INGX, RP11-528M18.3, MT-ND6, RPL30P14, RPH3A, SCIN, ZMYND11, GFRAL, CLCN5, SLC13A1, COL4A3, SEMA6D, DAB2, FBXL17,
RP11-814E24.1, SMARCA2, KCNA4, STAG3L3, BTBD19, AHCYL2, SMIM21, PRKAA2, RP11-2J18.1, FNDC9, HLF, SYCP3, AC099799.1, RP11-552E4.3, GAS2, CSMD1, RGL1, BORCS8, ATP1B2, THUMPD3P1, AC019109.1, SLC5A8, ACTG1P17, HMGCL, RP11-1029F8.1,
FRMD4B, OR6K1P, CTD-2179L22.1, HSP90AB7P, SCAPER, RBMY2FP, EPC1, FOXL2NB, IL5RA, RP11-480I12.2, BTNL8, HLA-F, RP11-331G2.6, LIPJ, MYO9A, RP11-482L11.1, AFG3L2P1, NAPEPLD, IGIP, GRAMD1B, LA16C-60G3.7, DHFR2, RP11-124D2.7, ANO3, CHDH,
SLC6A20, PPARGC1A, NR3C2, LST1, TFCP2L1, ISCU, PTGR2, UBE2HP1, RP3-432I18.1, FAM120C, LRRC19, TNRC6C, RP11-126D17.1, AC084121.14, FHIT, CTB-95D12.1, MAPT, RP11-719C20.1, RP13-75G22.1, RP13-93L13.2, PCLAF, POU6F1, RP3-437C15.1, GK, RP1-128M12.3
